Organism: Xenopus tropicalis
Source: Alliance of Genome Resources disease annotations
Evidence codes: IEA electronic annotation

Associated genes (1):
- bmpr1a (bone morphogenetic protein receptor type 1A): implicated via orthology, IEA based on BMPR1A (Hsa)

Disease: hereditary mixed polyposis syndrome 2
A hereditary mixed polyposis syndrome that has material basis in heterozygous mutation in the BMPR1A gene on chromosome 10q23.2.
Identifier: DOID:0111686
Synonyms: HMPS2
Parent terms: is a autosomal dominant disease; is a hereditary mixed polyposis syndrome
